# calcium channel inhibitor activity

Organism: Drosophila melanogaster
Source: Gene Ontology annotations
Aspect: molecular function
Evidence codes: IDA direct assay

Binds to and stops, prevents, or reduces the activity of a calcium channel.

Genes annotated directly (1):
- THADA (THADA): enables, IDA (has input SERCA; part of adaptive thermogenesis) PMID:28399403

Identifier: GO:0019855
Parent terms: is a calcium channel regulator activity; is a ion channel inhibitor activity
